# glial cytoplasmic inclusion

Organism: Gallus gallus
Source: Gene Ontology annotations
Aspect: cellular component
Evidence codes: IEA electronic annotation

Non-membrane-bound cytoplasmic inclusions composed of 10-40 nm granule-coated fibrils. These inclusions have an abnormal accumulation of alpha-synuclein protein and are found in association with multiple system atrophy.

Genes annotated directly (1):
- FBXO7 (F-box protein 7): located in, IEA

Identifier: GO:0097409
Synonyms: GCI
Parent terms: is a inclusion body
